Transcription factor: NKX2-4 (NK2 homeobox 4)
Species: Homo sapiens
Database: ChEA3 tissue library, all tissues
Content: genes co-expressed with the factor in samples of this tissue

Co-expressed genes (300):
TRAV39 RP11-656G20.1 TBC1D3P5 RPS2P2 ACTR3P2 AC004987.9 TRBV5-1 ACTL11P SPO11 DCAF4L1 AC004692.5 TEX13D HERC5 TRAV26-2 AC004381.6 STK31 AC074121.4 TRBJ2-3 CYB561D2 SPATA22 SHCBP1L SYCP1 HOXD1 TSPYL6 C18orf63
SMC1B RAD51AP2 PAXIP1 GOLGA8G ALG13 SLC25A31 PHF8 DMRTC2 DDX4 PDSS1 CTD-2102P23.1 TDRD6 RP11-6K23.1 TBL3 ZNF541 ACTBP12 FKBP6 PAGE2B RBMX2P3 HMX1 RP11-101E5.7 H3-4 PSMA8 ENTR1 CHCT1
TP53TG3 NDUFB1P1 HNRNPDP1 FOXN1 TPTE CST13P AL450992.6 CDKN2AIP JADE3 RP11-322N21.2 MRPL12 ZNF703 RP11-147I11.1 RNASE11 DZIP3 RPS2P24 LRP3 TBPL2 OSTF1P1 TDRD9 BNC1 CH507-216K13.1 RAC3 AXDND1 H2AX
RP11-136I14.3 RP11-165N19.2 MRGPRX3 ATP8A2P3 C14orf39 MATR3 TSSK1B CDKN2A RP11-591L14.1 HOXD13 IRS4 C16orf82 TDRD5 SOX30 FOXC1 RP11-402P6.13 RBMXL2 TYW1 MAZ RP11-356I18.1 TEX12 CDIPTOSP HOXD11 CCDC179 PPP1R2B
CAMSAP1 EIF3G CDC16 MAJIN HORMAD2 AC093166.1 RBM42 GOLGA8UP ZNF318 ZCWPW1 URI1 RP4-591B8.2 RP11-42D20.1 CCER2 TUBA3C CATSPERZ RP5-937E21.8 TMEM132E RP11-533F5.2 GS1-259H13.13 GOLGA2P8 RP11-6L6.2 TLX1 TUBA3E CXorf51B
TUBA3D RELL2 DAZL TMEM210 CCDC180 RP11-152F13.13 FAM236A RP5-905H7.10 USP6 RP11-402G3.3 RP1-172N19.1 HOXC4 RP11-325E14.5 BARX1 TRPC5OS ISL2 KLHL15 IL15RA ADAM7 RP6-24A23.6 PAN2 SSNA1 SAMD11 MNX1 ALYREF
MRPL38 UBA2 RP11-1223D19.1 CT62 MAEL MTFP1 CSPG4P10 ULK3 SLC25A5P6 IQCB1 SYCP3 RP11-603B24.2 EEF1A1P21 TEX14 AC024060.1 CCDC196 EID3 XX-FW81066F1.2 H2BC1 ADAD2 H2AC1 RP11-25H11.1 STUB1 CTB-50L17.10 RASL10B
RP11-249L12.1 MT1L TBX1 ADCK2 PWP2 CCDC172 AC133551.1 EIF4G3 CPA5 CDT1 CDC42P2 GARIN4 KASH5 PHACTR4 RNF113B KB-1205A7.1 TRAPPC8 LUZP6 HORMAD1 PGAM5 HOXA11 RP11-402P6.9 NBPF5P RPL7L1P5 RP11-119J18.1
SLC4A9 SMC1A INCA1 CCDC73 NUBP1 BMS1P7 PTK2 GARIN6 SPEM1 SPATA31A5 NKX2-5 SEC22A RP11-215A19.2 CMTM2 CHAF1A COCH SLC6A10P NT5DC2 SAMD3 ALDH1A2 TESMIN E2F1 LIAT1 PLEKHG4 RP11-3K16.1
ZNF711 RPL12P32 RP11-296A16.1 KRT18P55 SCML1 AC000081.2 THOP1 UBL7 APRT ZNF598 NME3 RP11-508N22.9 SLC25A10 FKBP4 ZNF503 UBE2Q1 GAPDHS C1QBP ATAD3A BTBD6 HOXA5 TP53TG3C ANKRD7 AC008132.13 ANKRD31
FBXW5 TRMT61A PKMYT1 NAA10 MBD3 QRICH2 SENP3 RP11-490G8.1 RPL23AP11 PDCD2L NT5C DOK2 RPL12P37 PARP6 SNRPB MRPS34 XRCC3 MEIOC H1-6 COX8C PRMT1 RP11-1221G12.2 PRMT1P1 PRDM6 OFD1P6Y
RNF40 TDRD10 TPTE2P2 MEIOB DUS1L MEIKIN L3MBTL2 PSMD8 CDC25A DPH2 UBE2S TAF4B OR7E104P HOXA10 RP11-763B22.3 ZMYND19 RP11-213G2.5 RIBC2 TOMM40 NT5C3B IGHVII-44-2 HDAC6 KCNV2 TMEM247 MYBL2
